Gene list: glandular
Species: Homo sapiens
Database: Harmonizome dataset GeneRIF Biological Term Annotations
Set type: biological term
Association: gene-biological term associations from literature-supported statements describing functions of genes
Measurement: association by literature curation

Genes (95):
- AIMP1 (aminoacyl tRNA synthetase complex interacting multifunctional protein 1)
- ARRB1 (arrestin beta 1)
- ASIC1 (acid sensing ion channel subunit 1)
- ASIC2 (acid sensing ion channel subunit 2)
- ASIC3 (acid sensing ion channel subunit 3)
- ATP2B1 (ATPase plasma membrane Ca2+ transporting 1)
- BCL2L11 (BCL2 like 11)
- BMF (Bcl2 modifying factor)
- CADM4 (cell adhesion molecule 4)
- CAPN5 (calpain 5)
- CCND1 (cyclin D1)
- CCNE1 (cyclin E1)
- CDH1 (cadherin 1)
- CDKN1A (cyclin dependent kinase inhibitor 1A)
- CDKN1B (cyclin dependent kinase inhibitor 1B)
- CDKN2A (cyclin dependent kinase inhibitor 2A)
- CDX2 (caudal type homeobox 2)
- CEACAM1 (CEA cell adhesion molecule 1)
- CFTR (CF transmembrane conductance regulator)
- CHI3L1 (chitinase 3 like 1)
- CLDN1 (claudin 1)
- CLDN4 (claudin 4)
- CNR1 (cannabinoid receptor 1)
- CNR2 (cannabinoid receptor 2)
- CRTC1 (CREB regulated transcription coactivator 1)
- CSF2 (colony stimulating factor 2)
- CTNNB1 (catenin beta 1)
- CX3CR1 (C-X3-C motif chemokine receptor 1)
- CYP19A1 (cytochrome P450 family 19 subfamily A member 1)
- DKK3 (dickkopf Wnt signaling pathway inhibitor 3)
- DPP4 (dipeptidyl peptidase 4)
- EGFR (epidermal growth factor receptor)
- EPO (erythropoietin)
- EPOR (erythropoietin receptor)
- FASLG (Fas ligand)
- FASN (fatty acid synthase)
- FOXP3 (forkhead box P3)
- GHRL (ghrelin and obestatin prepropeptide)
- GHSR (growth hormone secretagogue receptor)
- GNAS (GNAS complex locus)
- GSK3B (glycogen synthase kinase 3 beta)
- HK2 (hexokinase 2)
- HNF4A (hepatocyte nuclear factor 4 alpha)
- HP (haptoglobin)
- IFIH1 (interferon induced with helicase C domain 1)
- IGFBP7 (insulin like growth factor binding protein 7)
- IL17A (interleukin 17A)
- IL6 (interleukin 6)
- IL6ST (interleukin 6 cytokine family signal transducer)
- IL7R (interleukin 7 receptor)
- IRS1 (insulin receptor substrate 1)
- ITGAV (integrin subunit alpha V)
- ITGB1 (integrin subunit beta 1)
- ITGB3 (integrin subunit beta 3)
- KRAS (KRas proto-oncogene, GTPase)
- KRT13 (keratin 13)
- KRT5 (keratin 5)
- LEF1 (lymphoid enhancer binding factor 1)
- LIF (LIF interleukin 6 family cytokine)
- MUC1 (mucin 1, cell surface associated)
- MUC19 (mucin 19, oligomeric (gene/pseudogene))
- MUC5AC (mucin 5AC, oligomeric mucus/gel-forming)
- NFKB1 (nuclear factor kappa B subunit 1)
- NOS3 (nitric oxide synthase 3)
- NOTCH1 (notch receptor 1)
- NPM1 (nucleophosmin 1)
- NUDT9 (nudix hydrolase 9)
- PAX2 (paired box 2)
- PDX1 (pancreatic and duodenal homeobox 1)
- PHB1 (prohibitin 1)
- PHGDH (phosphoglycerate dehydrogenase)
- PIM1 (Pim-1 proto-oncogene, serine/threonine kinase)
- PROM1 (prominin 1)
- PTEN (phosphatase and tensin homolog)
- PTGIR (prostaglandin I2 receptor)
- RELA (RELA proto-oncogene, NF-kB subunit)
- S100A2 (S100 calcium binding protein A2)
- SLC2A4 (solute carrier family 2 member 4)
- SLC8A1 (solute carrier family 8 member A1)
- SPP1 (secreted phosphoprotein 1)
- SPRED2 (sprouty related EVH1 domain containing 2)
- STAT3 (signal transducer and activator of transcription 3)
- STK11 (serine/threonine kinase 11)
- TAC1 (tachykinin precursor 1)
- TAGLN (transgelin)
- TAGLN2 (transgelin 2)
- TFF1 (trefoil factor 1)
- TFF2 (trefoil factor 2)
- TGFB1 (transforming growth factor beta 1)
- TP53 (tumor protein p53)
- TRPV6 (transient receptor potential cation channel subfamily V member 6)
- VDR (vitamin D receptor)
- VEGFA (vascular endothelial growth factor A)
- VIM (vimentin)
- WNT1 (Wnt family member 1)
